Disease: neuroendocrine carcinoma
Species: Drosophila melanogaster
Database: Alliance of Genome Resources disease annotations
Description: A carcinoma that derives from neuroendocrine cells.
Identifier: DOID:1800
Synonyms: neuroendocrine carcinomas
Parent terms: is a neuroendocrine tumor; is a carcinoma
Child terms with annotated genes: Merkel cell carcinoma (3); lung small cell carcinoma (43); Medullary Carcinomas (1)
Evidence codes: IEA electronic annotation

Associated genes (1):
- Eno (Enolase): marker via orthology, IEA based on ENO2 (Hsa)

Further genes annotated to more specific terms (47):
- Axn (Axin)
- babo (baboon)
- btl (breathless)
- CG7560 (uncharacterized protein)
- CycD (Cyclin D)
- Cyp12a4 (Cytochrome P450 12a4)
- Cyp12a5 (Cytochrome P450 12a5)
- Cyp12b2 (Cytochrome P450 12b2)
- Cyp12c1 (Cytochrome P450 12c1)
- Cyp12d1-d (Cytochrome P450 12d1 distal)
- Cyp12d1-p (Cytochrome P450 12d1 proximal)
- Cyp12e1 (Cytochrome P450 12e1)
- Cyp301a1 (Cytochrome P450 301a1)
- Cyp49a1 (Cytochrome P450 49a1)
- dap (dacapo)
- E2f1 (E2F transcription factor 1)
- eEF2 (eukaryotic translation elongation factor 2)
- Fak (Focal adhesion kinase)
- fkh (fork head)
- glob1 (globin 1)
- Hsc70-1 (Heat shock protein 70 cognate 1)
- htl (heartless)
- igl (igloo)
- kug (kugelei)
- LanA (Laminin A)
- LanB2 (Laminin B2)
- Max (Max)
- mTor (mechanistic Target of rapamycin)
- mys (myospheroid)
- nAChRalpha1 (nicotinic Acetylcholine Receptor alpha1)
- nAChRalpha3 (nicotinic Acetylcholine Receptor alpha3)
- nAChRalpha4 (nicotinic Acetylcholine Receptor alpha4)
- nAChRbeta1 (nicotinic Acetylcholine Receptor beta1)
- nAChRbeta2 (nicotinic Acetylcholine Receptor beta2)
- p53 (p53)
- Pi3K21B (Pi3K21B)
- polybromo (polybromo)
- Pvr (PDGF- and VEGF-receptor related)
- Ranbp21 (Ranbp21)
- Ret (Ret oncogene)
- rictor (rapamycin-insensitive companion of Tor)
- Skp2 (S-phase kinase-associated protein 2)
- tefu (telomere fusion)
- TrpA1 (Transient receptor potential cation channel A1)
- trr (trithorax-related)
- Utx (Utx histone demethylase)
- XNP (XNP)
